# Apert syndrome

Organism: Homo sapiens
Source: GenCC gene-disease validity submissions

Genes (1):
- FGFR2 (fibroblast growth factor receptor 2): definitive (autosomal dominant, ClinGen) PMID:9002682 PMID:9452027; strong (autosomal dominant, Genomics England PanelApp); supportive (autosomal dominant, Orphanet) PMID:15282208 PMID:20301628; definitive (autosomal dominant, G2P) PMID:7668257 PMID:7719344; 1 more

Identifier: MONDO:0007041
